Organism: Homo sapiens
Source: miEAA, NPInter mature

microRNAs (5):
hsa-miR-1224-3p, hsa-miR-186-3p, hsa-miR-31-5p, hsa-miR-330-3p, hsa-miR-365a-3p

microRNA set: C1orf198
